Gene list: cldn8
Species: Homo sapiens
Database: Harmonizome dataset GeneRIF Biological Term Annotations
Description: claudin 8. This gene encodes a member of the claudin family. Claudins are integral membrane proteins and components of tight junction strands. Tight junction strands serve as a physical barrier to prevent solutes and water from passing freely through the paracellular space between epithelial or endothelial cell sheets, and also play critical roles in maintaining cell polarity and signal transductions. This protein plays important roles in the paracellular cation barrier of the distal renal tubule, and in the paracellular barrier to prevent sodium back-leakage in distal colon. Differential expression of this gene has been observed in colorectal carcinoma and renal cell tumors, and along with claudin-7, is an immunohistochemical marker for the differential diagnosis of chromophobe renal cell carcinoma and renal oncocytoma.[provided by RefSeq, May 2010] (NCBI Entrez Gene Database, 9073)
Set type: biological term
Association: gene-biological term associations from literature-supported statements describing functions of genes
Measurement: association by literature curation

Genes (3):
CLDN8 CLDN14 CLDN17
